# T helper 2(Th2) cell, Skin

Organism: Mus musculus
Source: CellMarker 2.0
Tissue: Skin
Condition: normal

Marker genes (1):
- Il22 (interleukin 22): experiment (PMID 34667159)

Cell Ontology: CL:0000546
Papers: MiR-193b-3p-ERBB4 axis regulates psoriasis pathogenesis via modulating cellular proliferation and inflammatory-mediator production of keratinocytes. Cell death & disease 2021 (PMID 34667159)
